GO term: positive regulation of cristae formation
Species: Homo sapiens
Database: Gene Ontology annotations
Description: Any process that activates or increases the frequency, rate or extent of cristae formation.
Identifier: GO:1903852
Synonyms: up regulation of cristae formation; up-regulation of cristae formation; upregulation of cristae formation
Parent terms: is a positive regulation of organelle organization; is a regulation of cristae formation
Regulates: positively regulates cristae formation
Aspect: biological process
Evidence codes: IDA direct assay; IEA electronic annotation; IMP mutant phenotype

Genes annotated directly (3):
- ADCK1 (aarF domain containing kinase 1): involved in, IMP PMID:31125351
- MICU1 (mitochondrial calcium uptake 1): involved in, IDA PMID:31427612; IDA PMID:37098122; IEA
- PINK1 (PTEN induced kinase 1): involved in, IMP PMID:19279012
